6-MERCAPTOPURINE MONOHYDRATE
Homo sapiens, DSigDB

Evidence: PubChem bioassay activity

Targets (4):
- BAZ2B (bromodomain adjacent to zinc finger domain 2B): Potency 35.4813 uM
- IDH1 (isocitrate dehydrogenase (NADP(+)) 1): Potency 2.3109 uM
- PAX8 (paired box 8)
- TNFRSF10B (TNF receptor superfamily member 10b)
